GOMF_TRANSITION_METAL_ION_BINDING
Homo sapiens, MSigDB 2026.2.Hs, GO molecular function

transition metal ion binding

Exact source: GO:0046914

Members (1131):
ZNF276, ADH7, SOD1, TRAF1, CYP46A1, ZNF385C, ATP7A, ZCCHC12, ASAH2, ZFTRAF1, MGAT5B, ZCCHC8, SORD, CXXC1, MDM2, MIB2, ALKBH1, CYP27C1, CA11, TBXAS1, CYP2R1, MMP21, TRIM59, CPB2, IFIH1,
ALKBH2, CBLB, ZMYND8, SLC4A8, ZCCHC3, CLIP1, SC5D, MMP2, ADH5, CYP4Z1, CDIPT, CH25H, ZMAT4, GALT, MSMO1, SHANK3, ZCCHC4, RNF216, TYW5, ZNF622, GATA4, TOP3A, AKAP8, MT-CO2, P3H3,
TRIM36, LTA4H, ACER3, TRIM63, SIVA1, ZSWIM1, TPH2, TRIM22, SEC23B, L3MBTL1, PEX2, PHYH, COMMD1, ZFYVE1, EP300, USP44, TRIM56, CHORDC1, AGBL2, ZPR1, PLOD3, RC3H1, LOX, DUSP12, MATR3,
ENPP2, CYP4F22, TRIM48, SETDB1, CYP4F2, ZFR2, NR2F1, TRIM7, ZMAT5, TLL2, NFX1, PRICKLE3, CYP4A11, ACE, NUDT8, CALB1, MEFV, PDE2A, PEPD, ZZZ3, PLSCR1, IGHMBP2, DYRK2, RBSN, OR5AR1,
PRICKLE1, CYLD, CAD, ERI2, CUTA, RBM4, NUDT16, SEC24B, ZNF75D, NUDT7, TMEM163, ADAM33, ZNF589, RPTN, TRIM71, MMP10, TRIM9, CUL9, CYP3A43, MPPE1, CA5A, ZCWPW2, AEBP1, KLF7, PLA2G15,
PNMA3, POLR3A, KAT7, DPP3, EGLN2, ZNF3, RNF207, FTO, ZNF875, NR4A2, CPA2, RXRG, SIRT2, ENPP3, S100A13, GDA, OGFOD2, TRIM11, MYRIP, ANG, LIN28B, FXN, PRDM9, DBF4B, NR2C2,
SLC31A1, S100A3, EGLN1, RNF26, PRKCG, NOAZFP, LHX1, P2RX4, PLOD2, PGLYRP2, UBR1, THAP11, TDP2, MARCHF2, ANKLE1, PRIMPOL, UBA5, TRIM67, USP16, RBM20, LVRN, MTPAP, CYP7A1, DOHH, CPA6,
SIRT4, EHMT1, SEMG2, USP33, KDM4C, PHF5A, SNCB, MMP24, HBA2, SOD3, CRIP2, MBTD1, CPA1, XXYLT1, AIRE, RNF145, FAXDC2, NAALADL1, USP3, PEX10, CPD, PIM1, ME1, S100A7A, NR6A1,
HBA1, TRAF6, CYP27A1, GLO1, ANAPC11, CA13, BMP1, ZNF512B, PCK1, COX11, NANOS1, ZNF212, PLOD1, L3MBTL3, RAG1, TRIM45, CDA, RBAK, PTGIS, TRIM49C, TRIM51, CYP4X1, RICTOR, TRIM50, PHC3,
GATAD2B, PHF2, RARA, CYP7B1, XPNPEP3, CYP4F8, LIN28A, MARCHF7, UHRF1, AOC1, ZC3HC1, L3MBTL4, TMLHE, KDM5C, KNG1, LAP3, COL25A1-DT, SF3A2, MYT1, MMP15, UBR3, RNF8, ALOX12B, ZNF407, AARS2,
GATA3, S100A8, TIMM8A, TRIM73, LIMS1, CYP19A1, PHEX, S100B, ZCCHC10, NR2E1, ZNF385A, NR4A1, CA7, RNF2, TRAF4, RASGRP1, SAP30L, ZMAT3, SEC23A, NR2E3, ZNF282, RNF5, PGR, FEN1, P4HTM,
ADAMTS13, SKI, CYP2C18, MOCOS, CUTC, GALNT3, SCO2, ALKBH8, SNRPC, PIAS3, EPRS1, KMT2A, CA3, TIMP1, RORC, GRIN2B, RNF24, SQSTM1, DTNA, GRIN2A, ZEB1, APOBEC3F, NFXL1, SLC30A8, ABL1,
NOS3, CIAPIN1, ESRRB, ADAMTS3, TRIM15, PARK7, WBP4, TF, MMP26, CDADC1, HEPHL1, TRIM49D1, ITGB1BP2, PRKCB, NPEPPS, PCK2, SCAPER, FBXO43, MARCHF3, RNF11, BIRC2, MTARC2, ZFAND3, PEX12, CYP24A1,
ZNF205, MT1B, LANCL1, MGAT5, ZSWIM8, USP22, SMPDL3B, MT1X, ENPEP, LHX4, ZNF512, ZGLP1, VAT1, LOXL2, SNCA, CYP2C19, HNF4G, TRIM68, PTGR3, APLP2, ZIM2, ZNF92, MMP20, TRIM75, ZNF117,
PGLYRP4, FBXL19, ZFP37, APOBEC3B, TRIM64B, OGFOD3, KMT2B, CXXC4, CPO, TRIM2, HMGCL, USP45, SMAD3, LARGE2, TRIM60, EEA1, ACO2, CPXM1, IKZF4, ZFAND1, TRIM10, PHC1, ZFHX3, IMPA1, LCN2,
TRIM51G, ZCCHC7, CYGB, GATA2, TET2, TRIM55, RNF7, MARCHF11, ADH4, CYP11B1, CYP2G1P, CA5B, RORA, ADA2, CYP2W1, DPH3P1, HNF4A, CA14, TCEA1, SAMHD1, SIRT5, TNFAIP3, ZNF214, ZBTB32, RABGGTA,
ZMYM4, IDI1, PPM1M, NR1H3, NR5A2, RIOX1, MT1E, NSD1, TRIM74, UBR5, PIAS4, TNKS, ZCCHC14, TRIM52, CYP2D6, PAPPA, CYP4B1, CYP3A7, APOBEC3G, B4GALT7, ALB, CYP20A1, CPA3, SUOX, WT1,
MOXD1, VDR, FTMT, MT1H, UBR2, DTX4, SIRT3, ZNF830, SRSF7, TRIML2, ZNG1E, LIG3, APEX2, ADAMDEC1, MSRB1, CPA4, TRIM46, S100A4, NANOS2, ADCY10, ZDHHC15, AFG3L2, APOBEC3H, PRICKLE4, CPZ,
PPM1N, ADAM30, TRIM13, TRIM49, TRIM43B, RARG, PPARA, ADAMTS1, CYP2E1, CA1, CYP2B6, MORC1, MMP25, POLR2A, ZNF22, CYP27B1, TRIM17, DCP2, EXTL2, TRAF5, PIAS1, MRE11, APIP, BRAP, TCEA2,
TET1, FTL, AARS1, PLSCR3, SCD5, AGBL3, CYP4F11, IDE, KDM2A, SUV39H2, SLC39A4, ZACN, ZNF711, MT1G, MTR, ZNG1C, ALKBH3, L3MBTL2, CRYZ, LOXL3, MMP7, TRIM29, RGN, DYTN, ZCCHC2,
MDM4, ESRRA, PRICKLE2, SLC11A2, PHC2, NR1I3, MT2A, MMP14, USP20, RRM2, NEIL1, CNBP, NR5A1, MYCBP2, POLR2K, PRND, ZCWPW1, ALPI, EXD2, GPC1, RCHY1, LCN1, TIMM13, TRIM42, ATOX1,
TADA2B, ZNF185, MT1F, POLR2I, KDM3A, CYP1B1, AOC3, MAP3K1, CYP2S1, RNF31, LHX5, CYP26C1, TRIM39, GATA6, CD4, TRIM26, MARCHF9, DTNB, CPN1, ADAM8, CYP11A1, ATXN7L3, ZFHX4, ALOX15, UTRN,
TRIM31, MNAT1, NT5E, ADAMTS15, TUT7, ZNF2, PPP1CA, PAM, ADAMTS8, CYP17A1, GTF2H2C_2, NOS1, BLM, FTHL17, MTCO2P12, OTUD7B, ISCA2, PRKN, PPM1A, NBR1, ALOXE3, TRIM47, ZSWIM2, IKZF5, PHF8,
ETHE1, CYP2F1, NEIL3, TRIM49D2, SIAH2, ZNF385B, SOBP, PTPN1, ZGRF1, MME, HDAC4, RNF217, ZSWIM5, POLR1B, DRP2, MGAT2, RNF146, CYP3A4, PEG10, NSMCE2, HDAC6, XAF1, S100A9, GATA1, ZNF93,
SCD, ITPR3, MBD1, CA6, PAH, TRIM61, ZNF90, ZNF318, CYP2C9, ZSWIM7, USP13, ZNF331, APOBEC3D, AOX1, LITAFD, HRNR, AR, CBLC, CA12, USP5, PPM1B, TRHDE, CYP4V2, ZNG1F, ZCCHC9,
KAT6A, F8, ZNFX1, TRAF3, APOBEC1, CA10, KPNB1, ADAMTS4, PDXK, RIGI, MMP19, WDFY1, MARCHF5, ZNF84, CYP2A6, P4HA3, ZZEF1, TRIM40, PARP1, CSRP1, TRIM44, MIB1, NUDT12, TRIM27, LHX3,
MARCHF4, P3H1, ZMYM2, MMP1, TET3, DNAJC24, APOBEC3A, CYP1A1, ALOX15B, TRIM21, RPS27, AGBL5, ENPP1, CYP26B1, HEPH, CIZ1, LOXL4, CYP1A2, CA2, MEP1B, ZMAT2, TRIM14, ESR2, TPH1, ADAMTS5,
TIMM10, MORC3, ADAT3, HDAC10, DNMT1, B4GALT1, MMP27, ZNG1A, ZDBF2, UPF1, ZMYM1, VAT1L, MOXD2P, DTX2, CCS, TRAF7, USP49, CYP26A1, MORC4, DCT, S100A2, PIAS2, ARIH1, TCHH, S100A5,
ARIH2, ZNF91, DNAJC21, P3H2, CA4, SNTN, ZRANB3, ARHGEF2, CYP3A5, LTF, F5, CREBBP, TRIM64C, COA6, BRCA1, TARS1, TRIM62, ARK2C, SNAI3, POLR3B, CRIP1, COX17, DBH, TRIM5, ANPEP,
ZNF638, ZFR, ZFAND2B, PPM1K, ZFAND5, AGBL1, PTER, RNF19A, GATAD1, LITAF, ZSWIM6, MT1M, RAG2, TRIM54, MSRB2, ZFHX2, CHURC1, NAPEPLD, BKGD, TRIM43, HBQ1, ENDOU, PRDM2, RORB, MMP3,
POLR1A, RNF151, ADCY2, KDM1B, NR3C2, GALNT1, ZNF346, PAPOLA, CPM, S100A12, ZKSCAN5, LMCD1, PPEF2, ZMIZ2, ST18, APOBEC3C, CA9, ADAT2, TRIP4, TADA2A, CPE, THRB, AOC2, DBF4, PPARG,
CYP4F3, CYP11B2, RABGGTB, ZFAND6, ERAP2, RNF144A, ZMIZ1, NR1H4, ZMYM3, RPH3A, GCM1, BIRC5, RABGEF1, BHMT, RNF139, PHF14, GCH1, ENPP7, MMP12, ZCCHC17, CPB1, ARG1, MID2, HAAO, NFU1,
MPI, RXRA, DPH3, PPEF1, RBBP6, ZMYM5, ATP7B, NR2F2, MUC2, ZNF208, RNPEP, ZNF675, SEC24C, PRIM1, EHMT2, TRIM24, UBR4, BHMT2, ADH1A, ZCCHC24, TAB3, ASTL, FECH, ESCO1, CHD3,
RNF167, ARG2, ZBTB48, RNF14, CYP4F12, TAB2, TRIP12, TSSK3, PRNP, MELTF, GTF2H2C, TRPS1, ZMYND11, EARS2, SREK1IP1, FTH1P19, DPF3, GALNT4, DHX58, MMP16, SUV39H1, SPG7, NPEPL1, SLU7, BLVRA,
MORC2, S100G, TRIM35, ATP13A2, TYR, CYP4A22, MID1, GYG1, MSRB3, KCMF1, SEC24A, ACR, SF1, APOA4, CDO1, ADH1C, USP51, RARB, APP, CPA5, SIRT6, RABIF, FLG2, ADH6, NEIL2,
CYP51A1, CXXC5, THRA, TRIM3, GLI2, WRN, ERAP1, ALAD, NR1I2, HLTF, RBX1, ZNF184, ZMAT1, TRIM23, XPNPEP1, CTCF, FNTB, TRIM38, MMP13, ABO, CRNN, NR3C1, CYP2A13, P4HA1, PGGT1B,
ZSWIM4, JMJD6, ALOX5, AGTPBP1, SETDB2, CDIP1, CYP39A1, ANKIB1, SIAH1, ZCRB1, CZIB, TK1, SMPD1, RTL4, FTH1, SOD2, GTF2B, CHD4, THAP1, TRIM49B, XYLT2, CYP8B1, TRIM33, NR4A3, SUPT4H1,
SNCG, SUMF1, NEK4, KDM2B, AGBL4, SEC24D, TIMM9, TUT4, COQ4, P4HA2, KLF4, IL1A, ZNF8, LARGE1, NR1H2, PRKCA, GTF2H2, FDX1, MMP11, SF3A3, PRKACA, NR2F6, CYP2C8, MEP1A, TCEA3,
ACMSD, TRIM72, RNF125, ADAMTS9, SHH, RBM4B, ZFAND4, TRIM6, MT1A, TP53, TNFSF10, S100A7, TRIM34, CYP2J2, KDM5B, CYP4Z2P, BMI1, PDZRN3, BAZ1B, ADNP, PPARD, TES, PAPPA2, TRIM32, KDM7A,
DPEP1, AGMO, NDRG1, CPSF4, SEMG1, MARCHF8, NR1D1, POLR1H, USP39, ZNF593, UBR7, ZMPSTE24, ADAMTS20, ZFPM2, TRIM8, EGR1, DHH, ZNG1B, LACTB2, ADO, RTN4IP1, CYP2D7, D2HGDH, ZSWIM3, QPCT,
PRM2, ALPP, HERC2, ABCE1, BBOX1, FBXO11, LNPEP, RNPEPL1, CHMP1A, SETMAR, TIMM8B, ENPP5, ZNF385D, RASSF1, PGLYRP1, LTN1, ACE2, ISCU, CA8, AOPEP, SLFN13, ESR1, ECE1, DNPEP, TRIM41,
HHIP, CYP2A7, DMD, GLRA1, FBXO30, S100A6, TCHHL1, KDM4A, FAM20C, RNF19B, PGLYRP3, ADA, ADH1B, NRG1, DCTD, MMP8, TRIT1, ESRRG, NR2C1, ZMYM6, TRIM28, MARCHF6, TRIM65, NR1D2, HBZ,
OTUD7A, DTX1, S100P, RPS29, ZFPL1, KDM5A, GATA5, POLE, RNF144B, MPPED2, APLP1, ADPRM, ACP5, AICDA, MARCHF1, TRIM77, TRIM37, SMPDL3A, ZDHHC20, MT3, TRAF2, LOXL1, HIF1AN, SCO1, RNF41,
CPXM2, FLG, CYP2U1, MMP17, RTL3, ZCCHC13, ZFAND2A, POLR3K, CP, XDH, TRIM4, OGFOD1, MYT1L, MIOX, CYP21A2, RXRB, TLL1, DNLZ, CALR, ZNF343, ABL2, NUDT3, FBXO40, NANOS3, PML,
TTF2, MTARC1, ADI1, MARCHF10, EGLN3, TRIM58, ZNF195, MGAT1, POLR2L, FBXL5, POMGNT1, MMP9, NPEPPSP1, TRIM16, RNF112, RNF4, MMP23B, ATP2C1, TIMP2, ALOX12, QPCTL, TRIM66, MMP28, GALNT2, POLA1,
ZNF146, ADAMTS2, HRG, TRIM64, TH, PITRM1
